Compound: mitoxantrone
Species: Homo sapiens
Database: DrugCentral

Targets (24):
- ABCB1 (ATP binding cassette subfamily B member 1): pIC50 5.841; transporter
- ABCC1 (ATP binding cassette subfamily C member 1 (ABCC1 blood group)): pIC50 6.287; transporter
- ABCC2 (ATP binding cassette subfamily C member 2): transporter
- ABCG2 (ATP binding cassette subfamily G member 2 (JR blood group)): pKact 5.155; transporter
- APEX1 (apurinic/apyrimidinic endodeoxyribonuclease 1): pIC50 5.7; enzyme
- BTK (Bruton tyrosine kinase): pIC50 6; kinase
- CHRM1 (cholinergic receptor muscarinic 1): pKi 6.744; gpcr
- CHRM2 (cholinergic receptor muscarinic 2): pKi 7.108; gpcr
- CHRM4 (cholinergic receptor muscarinic 4): pKi 7.047; gpcr
- EGFR (epidermal growth factor receptor): pIC50 5.269; kinase
- ERBB2 (erb-b2 receptor tyrosine kinase 2): pIC50 5.691; kinase
- FYN (FYN proto-oncogene, Src family tyrosine kinase): pIC50 5.9; kinase
- HTR2C (5-hydroxytryptamine receptor 2C): pKi 5.729; gpcr
- KCNH2 (potassium voltage-gated channel subfamily H member 2): pKi 5.532; ion channel
- MPG (N-methylpurine DNA glycosylase): pIC50 5.6; enzyme
- PIM1 (Pim-1 proto-oncogene, serine/threonine kinase): pIC50 7.29; kinase
- ROS1 (ROS proto-oncogene 1, receptor tyrosine kinase): pIC50 5.52; kinase
- SLC22A1 (solute carrier family 22 member 1): pIC50 4.36; transporter
- SLC22A2 (solute carrier family 22 member 2): pIC50 4.13; transporter
- SLC22A3 (solute carrier family 22 member 3): pIC50 4.22; transporter
- SLC47A1 (solute carrier family 47 member 1): pIC50 6.72; transporter
- SLC47A2 (solute carrier family 47 member 2): pIC50 6.28; transporter
- SLC6A2 (solute carrier family 6 member 2): pKi 5.306; transporter
- TOP2A (DNA topoisomerase II alpha): inhibitor; mechanism of action; pIC90 5.959; enzyme
